l-2-hydroxyglutaric aciduria
Homo sapiens, Harmonizome dataset DISEASES Text-mining Gene-Disease Association Evidence Scores

An 2-hydroxyglutaric aciduria that involves damage to cerebellum affecting movement coordination resulting in problems with balance and muscle coordination (ataxia). (Human Disease Ontology, DOID_0050574)

Set type: disease
Association: gene-disease associations from automated text-mining of biomedical literature
Measurement: association by text-mining

Genes (19):
- L2HGDH (L-2-hydroxyglutarate dehydrogenase)
- SLC25A1 (solute carrier family 25 member 1)
- PIPOX (pipecolic acid and sarcosine oxidase)
- GLS2 (glutaminase 2)
- GCDH (glutaryl-CoA dehydrogenase)
- GZMM (granzyme M)
- IDH2 (isocitrate dehydrogenase (NADP(+)) 2)
- GAN (gigaxonin)
- GSS (glutathione synthetase)
- CARS1 (cysteinyl-tRNA synthetase 1)
- PC (pyruvate carboxylase)
- MDH2 (malate dehydrogenase 2)
- LAMA2 (laminin subunit alpha 2)
- IDH1 (isocitrate dehydrogenase (NADP(+)) 1)
- GPX5 (glutathione peroxidase 5)
- GPX4 (glutathione peroxidase 4)
- GPX1 (glutathione peroxidase 1)
- PHGDH (phosphoglycerate dehydrogenase)
- SOD2 (superoxide dismutase 2)
